Organism: Macaca mulatta
Source: Gene Ontology annotations
Aspect: biological process
Evidence codes: IBA biological aspect of ancestor

Genes annotated directly (1):
- PSMC3IP (PSMC3 interacting protein): involved in, IBA

GO term: meiotic joint molecule formation
The conversion of the paired broken DNA and homologous duplex DNA into a four-stranded branched intermediate, known as a joint molecule, formed during meiotic recombination. These joint molecules contain Holliday junctions on either side of heteroduplex DNA.
Identifier: GO:0000709
Parent terms: is a meiotic cell cycle process; part of reciprocal meiotic recombination
